Organism: Homo sapiens
Source: Orphanet rare diseases and associated genes

Associated genes (1):
- TBCK (TBC1 domain containing kinase): disease-causing germline mutation(s), PMID:27040691 PMID:27040692 PMID:27275012

Disease: TBCK-related encephalopathy-severe hypotonia-craniofacial dysmorphism syndrome
A rare multiple congenital anomalies/dysmorphic syndrome characterized by profound intellectual disability with absent speech, severe infantile hypotonia with decreased or absent reflexes, markedly slow motor development (with no progress beyond the ability to sit independently), early-onset epilepsy, strabismus and post-natal onset of progressive brain atrophy (including loss of brain volume, ex vacuo ventriculomegaly, dysgenesis of corpus callosum, white matter abnormalities ranging from non-specific changes to leukodystrophy). Swallowing difficulties, respiratory insufficiency, osteoporosis and variable craniofacial dysmorphisms (including plagio/brachycephaly, bitemporal narrowing, high-arched eyebrows high nasal bridge, anteverted nares, high palate, tented upper lip) may constitute additional clinical features.
Identifier: ORPHA:488632
Parent terms: is a Multiple congenital anomalies/dysmorphic syndrome-intellectual disability; is a Genetic multiple congenital anomalies/dysmorphic syndrome-intellectual disability
